Organism: Homo sapiens
Source: Alliance of Genome Resources disease annotations
Evidence codes: IAGP association of genotype and phenotype

Associated genes (1):
- RPL26 (ribosomal protein L26): implicated, IAGP

Disease: Diamond-Blackfan anemia 11
A Diamond-Blackfan anemia that has material basis in heterozygous mutation in the RPL26 gene on chromosome 17p13.1.
Identifier: DOID:0111892
Synonyms: DBA11; RPL26-related Diamond-Blackfan anemia
Parent terms: is a autosomal dominant disease; is a Diamond-Blackfan anemia
